Set: SEPT6
Species: Homo sapiens
Database: Harmonizome dataset NURSA Protein-Protein Interactions
Description: septin 6. This gene is a member of the septin family of GTPases. Members of this family are required for cytokinesis. One version of pediatric acute myeloid leukemia is the result of a reciprocal translocation between chromosomes 11 and X, with the breakpoint associated with the genes encoding the mixed-lineage leukemia and septin 2 proteins. This gene encodes four transcript variants encoding three distinct isoforms. An additional transcript variant has been identified, but its biological validity has not been determined. [provided by RefSeq, Jul 2008] (NCBI Entrez Gene Database, 23157)
Link: http://www.ncbi.nlm.nih.gov/gene/23157
Set type: interacting protein
Association: protein-protein associations by co-occurrence of proteins in complexes recovered using IP-MS
Measurement: protein complex by immuno-precipitation followed by mass spectrometry

Genes (3):
SEPTIN10, SEPTIN8, SEPTIN7
